cytochrome-c oxidase activity
Caenorhabditis elegans, Gene Ontology annotations

Catalysis of the reaction: 4 Fe(II)-[cytochrome c] + O2 + 8 H+(in) = 4 Fe(III)-[cytochrome c] + 2 H2O + 4 H+(out).

Identifier: GO:0004129
Synonyms: cytochrome c oxidase activity
Parent terms: is a electron transfer activity; is a proton transmembrane transporter activity; is a oxidoreduction-driven active transmembrane transporter activity; is a oxidoreductase activity, acting on a heme group of donors; is a active monoatomic ion transmembrane transporter activity
Aspect: molecular function
Evidence codes: IBA biological aspect of ancestor; IEA electronic annotation; ISS sequence or structural similarity; NAS non-traceable author statement

Genes annotated directly (3):
- ctc-1: contributes to, IBA | enables, NAS PMID:1551572; IEA; ISS
- ctc-2: contributes to, IBA | enables, NAS PMID:1551572; IEA; ISS
- ctc-3: contributes to, IBA | enables, IEA; ISS
